Classical Monocyte Peripheral Blood Human
Homo sapiens, Enrichr library CellMarker 2024

Set type: marker genes of a cell type
Resource: http://bio-bigdata.hrbmu.edu.cn/CellMarker/

Genes (39):
BASP1, C5AR1, CD14, CD33, CD74, CDKN1A, CEACAM8, CXCL8, CYP1B1, EPSTI1, FCAR, FCGR3A, FCN1, FUT4, GNAO1, GPR183, HLA-DPA1, HLA-DQA1, HLA-DRA, HLA-DRB1, IFI44L, IFI6, IFIT2, IFIT3, IFITM3,
IL3RA, ISG15, ITGA4, LYZ, MX1, PADI4, PLBD1, PTPRC, S100A12, S100A8, S100A9, VCAN, VNN2, XAF1
